DEFB103B (Homo sapiens): relations recorded in curated interaction databases

DEFB103B interacts with AQP6 (IntAct/BioGRID) [PMID 32296183]; B3GALT5 (IntAct/BioGRID) [PMID 32296183]; CCR6 (HPRD) [PMID 11714836]; EBP (IntAct/BioGRID) [PMID 32296183]; ERGIC3 (IntAct/BioGRID) [PMID 32296183]; ODF4 (IntAct/BioGRID) [PMID 32296183]; SCN3B (IntAct/BioGRID) [PMID 32296183]; SPATA31A7 (IntAct/BioGRID) [PMID 32296183]; SSMEM1 (IntAct/BioGRID) [PMID 32296183]; TMEM14B (IntAct/BioGRID) [PMID 32296183]; TMEM31 (BioGRID) [PMID 32296183]; TMPRSS2 (IntAct/BioGRID) [PMID 32296183].